cellular response to chemical stress
Rattus norvegicus, Gene Ontology annotations

Any process that results in a change in state or activity of a cell (in terms of movement, secretion, enzyme production, gene expression, etc.) as a result of a chemical stimulus indicating the organism is under stress.

Identifier: GO:0062197
Parent terms: is a cellular response to stress; is a cellular response to chemical stimulus
Child terms with annotated genes: cellular response to oxidative stress (299); cellular response to hyperoxia (12); cellular response to hydrostatic pressure (6); cellular response to osmotic stress (66); cellular response to nitrosative stress (4); response to manganese-induced endoplasmic reticulum stress (3)
Aspect: biological process
Further genes annotated only to more specific terms: 378
Evidence codes: IEA electronic annotation; ISO sequence orthology

Genes annotated directly (3):
- Abcc9 (ATP binding cassette subfamily C member 9): acts upstream of or within, ISO
- Eif2s1 (eukaryotic translation initiation factor 2 subunit alpha): involved in, IEA
- Gdf15 (growth differentiation factor 15): involved in, ISO
